# AKAP8L (A-kinase anchoring protein 8 like)

Organism: Homo sapiens
Source: ChEA3 tissue library, circulatory
Content: genes co-expressed with the factor in samples of this tissue

Co-expressed genes (300):
HDAC10, ZFTRAF1, XAB2, CPSF1, ZNF76, ABHD17A, WDR24, HSF1, MAPK12, PRKAR1B, ZNF205, ZNF768, PWWP2B, CLCN7, DAPK3, ZNF775, ZNF428, ANAPC2, CCDC85B, PTOV1, TSC2, BBC3, SNRNP70, PIDD1, DGKZ,
TAFAZZIN, ZNF358, TOP3B, ZNF524, TMEM259, LEMD2, SGSM3, CDH24, RNPEPL1, NME3, TCEA2, ZFYVE19, ZNF282, FAAP100, DEAF1, SELENOO, TAB1, ZNF692, TEPSIN, CCDC106, CDK5RAP3, ELMO3, RAB11FIP3, PACS2, NUDT14,
ARRDC1, SCRN2, SAMD10, SPPL2B, TBKBP1, HDAC7, SHARPIN, NPEPL1, TAF1C, MAP2K2, TAF6L, PNPLA6, MTA1, ZBTB17, SSBP4, DNAJC4, ATG4B, ZNF581, FCSK, SYMPK, MVB12A, MED16, WASH3P, ZNF512B, DPP7,
TPGS1, BAG6, CAPN10, NISCH, MPND, SGSM2, ZNF653, GPS1, GFER, SLC9A5, DBNDD1, DUS1L, ZBTB48, MATCAP1, STARD3, MEN1, TRIM47, RNF208, FBXL19, MED15, SPATA20, PPP6R2, CLDN15, GRK2, PRR14,
ZMIZ2, WASH2P, RNF31, EML3, WBP1, PPP1R37, NOP53, UCKL1, TPRN, COL18A1, PLEKHM2, ESS2, TRABD, COMT, EDC4, NINL, WDR6, TMEM94, VPS9D1, TYK2, VPS28, DECR2, TCF25, BTBD2, ENKD1,
COASY, CORO1B, GAS2L1, ATP6AP1, ST3GAL3, CDC34, PEX10, PYCR2, LRSAM1, RGL2, IRF2BP1, LRRC14, MAPK8IP3, XRCC1, POLRMT, BRF1, TBC1D22A, GORASP1, E4F1, EGLN2, KAT2A, USP20, STRN4, MARK4, TRMT2A,
PLCG1, TM7SF2, ZNF598, PPT2, INTS11, HSD17B14, FPGS, MROH1, CSNK1G2, RABL6, ZDHHC8, ZNF446, WHR1, TRIP10, MYL6B, ARVCF, NHSL3, MOB2, MCRIP1, DNM2, EEF2, SH2B1, OGFOD2, MAP3K11, FZR1,
DDAH2, PGAP6, LTB4R2, FDXR, HOMER3, COPE, FO538757.1, AGAP3, ZNF628, MST1, TRMT1, GTF2F1, NR2F6, GDPD3, PEX14, RABEP2, RNF166, RXRB, SPATC1L, C20orf96, PLCD3, PTDSS2, PRKRIP1, TOLLIP, RP4-583P15.15,
TSPAN9, FASTK, C14orf93, UNC45A, CIZ1, REPIN1, SIPA1, ZNF580, SLC12A9, SNORC, USP21, MAN2C1, YJU2B, RAC3, TMEM86B, BAHD1, ORAI1, RGS19, CASKIN2, OVGP1, TMEM79, NEURL4, TAOK2, REXO4, ZNF74,
MINK1, GET4, SART1, MACROD1, IL17RC, SYNGR2, ARMC5, RHPN1, NECTIN2, CRIP2, MBOAT7, RNF123, CHKB, PLXNB3, MOV10, DCST2, CERS1, PNKP, PPP1R35, FHIP2B, NHERF2, TCIRG1, SAXO4, RITA1, ZBTB45,
FBXO10, NAPRT, CEP131, ZSWIM8, SHC2, SF3A2, ZNF513, PLEKHG5, ZNF219, NFKBIL1, MED25, INPPL1, CROCC, STK11, GGA3, CDC37, VPS51, ZBTB7B, RBM38, HOXA4, ZNF316, CCDC61, SH3GLB2, TMEM102, CARD10,
DDRGK1, SIN3B, UBALD1, GPR162, CTB-50L17.10, SGSH, POLL, RFNG, RHBDD3, RSAD1, STX5, PPOX, SH3GL1P3, FOXO6, CNOT3, THEM6, CYTH2, CACNB3, RAPGEFL1, ROBO3, NTHL1, TMEM161A, LCAT, GALE, VPS37D
